Organism: Canis lupus familiaris
Source: Gene Ontology annotations
Aspect: biological process
Evidence codes: IBA biological aspect of ancestor; IEA electronic annotation

Genes annotated directly (3):
- A0A8I3RXZ7: involved in, IBA; IEA
- TMEM98 (transmembrane protein 98): involved in, IEA
- TNFRSF21 (TNF receptor superfamily member 21): involved in, IBA; IEA

GO term: negative regulation of myelination
Any process that stops, prevents, or reduces the frequency, rate or extent of the formation of a myelin sheath around nerve axons.
Identifier: GO:0031642
Synonyms: down regulation of myelination; down-regulation of myelination; downregulation of myelination
Parent terms: is a regulation of myelination; is a negative regulation of nervous system process; is a negative regulation of cellular process
Regulates: negatively regulates myelination
